Organism: Homo sapiens
Source: CellMarker 2.0 (part 2 of 2)
Tissue: Fetal gonad
Condition: normal

Marker genes, continued:
- HLTF: single-cell sequencing (PMID 28457750)
- CTCFL: single-cell sequencing (PMID 28457750)
- SWT1: single-cell sequencing (PMID 28457750)
- UGDH-AS1: single-cell sequencing (PMID 28457750)
- ZPBP: single-cell sequencing (PMID 28457750)
- MFN1: single-cell sequencing (PMID 28457750)
- ABCC9: single-cell sequencing (PMID 28457750)
- IQCB1: single-cell sequencing (PMID 28457750)
- TEPSIN: reported as ENTHD2; single-cell sequencing (PMID 28457750)
- DLX5: single-cell sequencing (PMID 28457750)
- DDHD2: single-cell sequencing (PMID 28457750)
- JADE3 (jade family PHD finger 3): single-cell sequencing (PMID 28457750)
- IMPACT: single-cell sequencing (PMID 28457750)
- SOHLH1: single-cell sequencing (PMID 28457750)
- ACBD3 (acyl-CoA binding domain containing 3): single-cell sequencing (PMID 28457750)
- ZNF711 (ZFX family zinc finger ZNF711): single-cell sequencing (PMID 28457750)
- MEF2A: single-cell sequencing (PMID 28457750)
- ANKRD20A12P: single-cell sequencing (PMID 28457750)
- TM2D3: single-cell sequencing (PMID 28457750)
- KIF21A: single-cell sequencing (PMID 28457750)
- NCK1-DT (NCK1 divergent transcript): reported as NCK1-AS1; single-cell sequencing (PMID 28457750)
- USP20: single-cell sequencing (PMID 28457750)
- FCHO2: single-cell sequencing (PMID 28457750)
- NBPF8: single-cell sequencing (PMID 28457750)
- BMPR2 (bone morphogenetic protein receptor type 2): single-cell sequencing (PMID 28457750)
- SLC39A6: single-cell sequencing (PMID 28457750)
- ZBTB11 (zinc finger and BTB domain containing 11): single-cell sequencing (PMID 28457750)
- ACVR2A: single-cell sequencing (PMID 28457750)
- RPL23AP82: single-cell sequencing (PMID 28457750)
- SYCP3: single-cell sequencing (PMID 28457750)
- MORC1: single-cell sequencing (PMID 28457750)
- NEK9: single-cell sequencing (PMID 28457750)
- PAGE2: single-cell sequencing (PMID 28457750)
- UIMC1: single-cell sequencing (PMID 28457750)
- DCAF10 (DDB1 and CUL4 associated factor 10): single-cell sequencing (PMID 28457750)
- BUD23: reported as WBSCR22; single-cell sequencing (PMID 28457750)
- NPC2: single-cell sequencing (PMID 28457750)
- HDGFL3: reported as HDGFRP3; single-cell sequencing (PMID 28457750)
- ERGIC3: single-cell sequencing (PMID 28457750)
- IARS1: reported as IARS; single-cell sequencing (PMID 28457750)
- THUMPD3-AS1: single-cell sequencing (PMID 28457750)
- REDIC1: single-cell sequencing (PMID 28457750)
- ZNF410: single-cell sequencing (PMID 28457750)
- GIT2: single-cell sequencing (PMID 28457750)
- NDUFB6 (NADH:ubiquinone oxidoreductase subunit B6): single-cell sequencing (PMID 28457750)
- SNAP91: single-cell sequencing (PMID 28457750)
- TSPYL2: single-cell sequencing (PMID 28457750)
- MEI1: single-cell sequencing (PMID 28457750)
- ANKRD50: single-cell sequencing (PMID 28457750)
- CCDC186: single-cell sequencing (PMID 28457750)
- GOLGA7: single-cell sequencing (PMID 28457750)
- FAM228A: single-cell sequencing (PMID 28457750)
- ARHGAP5: single-cell sequencing (PMID 28457750)
- NKIRAS1: single-cell sequencing (PMID 28457750)
- CARF: single-cell sequencing (PMID 28457750)
- SHOC1: reported as C9orf84; single-cell sequencing (PMID 28457750)
- LRRC49: single-cell sequencing (PMID 28457750)
- LIN7B: single-cell sequencing (PMID 28457750)
- PRDM9: single-cell sequencing (PMID 28457750)
- LSS: single-cell sequencing (PMID 28457750)
- UBE2Q2P1: single-cell sequencing (PMID 28457750)
- CNTRL: single-cell sequencing (PMID 28457750)
- PCF11: single-cell sequencing (PMID 28457750)
- ZNF652: single-cell sequencing (PMID 28457750)
- BUB1: single-cell sequencing (PMID 28457750)
- RBM26-AS1: single-cell sequencing (PMID 28457750)
- ITSN2 (intersectin 2): single-cell sequencing (PMID 28457750)
- COA5: single-cell sequencing (PMID 28457750)
- SENP6: single-cell sequencing (PMID 28457750)
- CSPP1: single-cell sequencing (PMID 28457750)
- CCNB1IP1 (cyclin B1 interacting protein 1): single-cell sequencing (PMID 28457750)
- CHD9: single-cell sequencing (PMID 28457750)
- CLIP4: single-cell sequencing (PMID 28457750)
- CENPU: single-cell sequencing (PMID 28457750)
- LACC1: single-cell sequencing (PMID 28457750)
- RAB28: single-cell sequencing (PMID 28457750)
- TSPYL6: single-cell sequencing (PMID 28457750)
- TRIM4: single-cell sequencing (PMID 28457750)
- DNAJC21: single-cell sequencing (PMID 28457750)
- PAXBP1 (PAX3 and PAX7 binding protein 1): single-cell sequencing (PMID 28457750)
- KNL1: reported as CASC5; single-cell sequencing (PMID 28457750)
- SYPL1: single-cell sequencing (PMID 28457750)
- SYNGR4: single-cell sequencing (PMID 28457750)
- FANCI: single-cell sequencing (PMID 28457750)
- MAEL (maelstrom spermatogenic transposon silencer): single-cell sequencing (PMID 28457750)
- UFD1: reported as UFD1L; single-cell sequencing (PMID 28457750)
- MSL3: single-cell sequencing (PMID 28457750)
- NOL8: single-cell sequencing (PMID 28457750)
- DUS1L: single-cell sequencing (PMID 28457750)
- ITGAV: single-cell sequencing (PMID 28457750)
- CDK12: single-cell sequencing (PMID 28457750)
- ANKRD18DP: single-cell sequencing (PMID 28457750)
- GABPB1-AS1: single-cell sequencing (PMID 28457750)
- NHLRC3: single-cell sequencing (PMID 28457750)
- SPATA22: single-cell sequencing (PMID 28457750)
- TEX264: single-cell sequencing (PMID 28457750)
- MALAT1: single-cell sequencing (PMID 28457750)
- ERVK13-1: single-cell sequencing (PMID 28457750)
- OXCT1: single-cell sequencing (PMID 28457750)
- MTMR12 (myotubularin related protein 12): single-cell sequencing (PMID 28457750)
- LRRC36: single-cell sequencing (PMID 28457750)
- PPME1: single-cell sequencing (PMID 28457750)
- PPP1R13B: single-cell sequencing (PMID 28457750)
- ZNF541: single-cell sequencing (PMID 28457750)
- LYRM1: single-cell sequencing (PMID 28457750)
- TBC1D28: single-cell sequencing (PMID 28457750)
- ZCCHC7: single-cell sequencing (PMID 28457750)
- FBRS: single-cell sequencing (PMID 28457750)
- SMC1B: single-cell sequencing (PMID 28457750)
- CCDC92: single-cell sequencing (PMID 28457750)
- ZCCHC9: single-cell sequencing (PMID 28457750)
- DNAJB11: single-cell sequencing (PMID 28457750)
- HSPA4L: single-cell sequencing (PMID 28457750)
- ZNF655: single-cell sequencing (PMID 28457750)
- CIP2A: reported as KIAA1524; single-cell sequencing (PMID 28457750)
- THAP12: reported as PRKRIR; single-cell sequencing (PMID 28457750)
- DYNLT2B: reported as TCTEX1D2; single-cell sequencing (PMID 28457750)
- LRRC40: single-cell sequencing (PMID 28457750)
- RASA2: single-cell sequencing (PMID 28457750)
- CCDC82: single-cell sequencing (PMID 28457750)
- DYDC2: single-cell sequencing (PMID 28457750)
- TCEAL1: single-cell sequencing (PMID 28457750)
- YY2: single-cell sequencing (PMID 28457750)
- C5: single-cell sequencing (PMID 28457750)
- STARD6: single-cell sequencing (PMID 28457750)
- TSC22D2: single-cell sequencing (PMID 28457750)
- NIPBL: single-cell sequencing (PMID 28457750)
- MAP10: single-cell sequencing (PMID 28457750)
- ALG13: single-cell sequencing (PMID 28457750)
- CCDC18: single-cell sequencing (PMID 28457750)
- ZFAND5: single-cell sequencing (PMID 28457750)
- LRPAP1: single-cell sequencing (PMID 28457750)
- EZH2: single-cell sequencing (PMID 28457750)
- MFN2: single-cell sequencing (PMID 28457750)
- HORMAD1: single-cell sequencing (PMID 28457750)
- TMEM70: single-cell sequencing (PMID 28457750)
- THAP7: single-cell sequencing (PMID 28457750)
- ABALON: single-cell sequencing (PMID 28457750)
- RBP4: single-cell sequencing (PMID 28457750)
- JAK2: single-cell sequencing (PMID 28457750)
- ANKRD36: single-cell sequencing (PMID 28457750)
- LYRM9: single-cell sequencing (PMID 28457750)
- ARL4A: single-cell sequencing (PMID 28457750)
- LCA5L: single-cell sequencing (PMID 28457750)
- MCUB: reported as CCDC109B; single-cell sequencing (PMID 28457750)
- C1orf105: single-cell sequencing (PMID 28457750)
- URGCP: single-cell sequencing (PMID 28457750)
- FH: single-cell sequencing (PMID 28457750)
- ASF1B: single-cell sequencing (PMID 28457750)
- CDC42SE1: single-cell sequencing (PMID 28457750)
- LNPK: reported as KIAA1715; single-cell sequencing (PMID 28457750)
- ZMAT1: single-cell sequencing (PMID 28457750)
- SMC3: single-cell sequencing (PMID 28457750)
- RIC8A: single-cell sequencing (PMID 28457750)
- COG6 (component of oligomeric golgi complex 6): single-cell sequencing (PMID 28457750)
- HDAC2: single-cell sequencing (PMID 28457750)
- IHO1: reported as CCDC36; single-cell sequencing (PMID 28457750)
- NR2F1-AS1: single-cell sequencing (PMID 28457750)
- GNPDA2: single-cell sequencing (PMID 28457750)
- RNF103: single-cell sequencing (PMID 28457750)
- NBPF10: single-cell sequencing (PMID 28457750)
- ATPAF2: single-cell sequencing (PMID 28457750)
- EVI5: single-cell sequencing (PMID 28457750)
- TUBE1: single-cell sequencing (PMID 28457750)
- ZKSCAN2: single-cell sequencing (PMID 28457750)
- EAF2: single-cell sequencing (PMID 28457750)
- SMG1: single-cell sequencing (PMID 28457750)
- B3GALNT2: single-cell sequencing (PMID 28457750)
- M1AP: single-cell sequencing (PMID 28457750)
- MTX2: single-cell sequencing (PMID 28457750)
- EBAG9: single-cell sequencing (PMID 28457750)
- DCK: single-cell sequencing (PMID 28457750)
- CATSPER2P1: single-cell sequencing (PMID 28457750)
- LZTFL1 (leucine zipper transcription factor like 1): single-cell sequencing (PMID 28457750)
- DGAT2: single-cell sequencing (PMID 28457750)
- PRPF18: single-cell sequencing (PMID 28457750)
- CDKN2C: single-cell sequencing (PMID 28457750)
- SH3GL1: single-cell sequencing (PMID 28457750)
- RHOXF1: single-cell sequencing (PMID 28457750)
- RALGPS2: single-cell sequencing (PMID 28457750)
- KDM4D: single-cell sequencing (PMID 28457750)
- KCTD19 (potassium channel tetramerization domain containing 19): single-cell sequencing (PMID 28457750)
- CTNNB1: single-cell sequencing (PMID 28457750)
- SYNJ1: single-cell sequencing (PMID 28457750)
- GPR137C: single-cell sequencing (PMID 28457750)
- CHCT1 (CHD1 helical C-terminal domain containing 1): single-cell sequencing (PMID 28457750)
- SLMAP: single-cell sequencing (PMID 28457750)
- CHMP2B: single-cell sequencing (PMID 28457750)
- SEC24A: single-cell sequencing (PMID 28457750)
- SEC24B: single-cell sequencing (PMID 28457750)
- SLC26A7: single-cell sequencing (PMID 28457750)
- KLHL5 (kelch like family member 5): single-cell sequencing (PMID 28457750)
- CYSTM1: single-cell sequencing (PMID 28457750)
- SKIDA1: single-cell sequencing (PMID 28457750)
- LDOC1: reported as MAR7; single-cell sequencing (PMID 28457750)
- ZNF136: single-cell sequencing (PMID 28457750)
- VPS26A: single-cell sequencing (PMID 28457750)
- KASH5: reported as CCDC155; single-cell sequencing (PMID 28457750)
- SLCO6A1: single-cell sequencing (PMID 28457750)
- DZIP3: single-cell sequencing (PMID 28457750)
- PITX2 (paired like homeodomain 2): single-cell sequencing (PMID 28457750)
- ADAD1: single-cell sequencing (PMID 28457750)
- PDCD4: single-cell sequencing (PMID 28457750)
- VPS35: single-cell sequencing (PMID 28457750)
- RBM44: single-cell sequencing (PMID 28457750)
- GABPB2: single-cell sequencing (PMID 28457750)
- FKBP2: single-cell sequencing (PMID 28457750)
- RBM46: single-cell sequencing (PMID 28457750)
- ITGB3BP (integrin subunit beta 3 binding protein): single-cell sequencing (PMID 28457750)
- USP47: single-cell sequencing (PMID 28457750)
- CYP51A1-AS1: single-cell sequencing (PMID 28457750)
- TMF1: single-cell sequencing (PMID 28457750)
- AFTPH: single-cell sequencing (PMID 28457750)
- ALDH1A2: single-cell sequencing (PMID 28457750)
- ZFP91: single-cell sequencing (PMID 28457750)
- OTULIN: single-cell sequencing (PMID 28457750)
- DSEL: single-cell sequencing (PMID 28457750)
- RBM27: single-cell sequencing (PMID 28457750)
- ATP6AP1: single-cell sequencing (PMID 28457750)
- LINC00467: single-cell sequencing (PMID 28457750)
- YTHDC2: single-cell sequencing (PMID 28457750)
- DPEP3: single-cell sequencing (PMID 28457750)
- DNAL1: single-cell sequencing (PMID 28457750)
- POLK: single-cell sequencing (PMID 28457750)
- MARK3: single-cell sequencing (PMID 28457750)
- YBEY: single-cell sequencing (PMID 28457750)
- INTS6: single-cell sequencing (PMID 28457750)
- RBM41: single-cell sequencing (PMID 28457750)
- TIPARP-AS1: single-cell sequencing (PMID 28457750)
- GCNA: reported as ACRC; single-cell sequencing (PMID 28457750)
- PPP1R2: single-cell sequencing (PMID 28457750)
- LHX8: single-cell sequencing (PMID 28457750)
- INTS14: reported as VWA9; single-cell sequencing (PMID 28457750)
- VRK1: single-cell sequencing (PMID 28457750)
- KDM6A: single-cell sequencing (PMID 28457750)
- RAD51AP2: single-cell sequencing (PMID 28457750)
- SMAD4: single-cell sequencing (PMID 28457750)
- IFT56: single-cell sequencing (PMID 28457750)
- UBE2W: single-cell sequencing (PMID 28457750)
- NRIP3: single-cell sequencing (PMID 28457750)
- STRADB: single-cell sequencing (PMID 28457750)
- GKAP1: single-cell sequencing (PMID 28457750)
- KRCC1: single-cell sequencing (PMID 28457750)
- PIGP: single-cell sequencing (PMID 28457750)
- ADORA2A-AS1: single-cell sequencing (PMID 28457750)
- MATCAP2: single-cell sequencing (PMID 28457750)
- RBM15: single-cell sequencing (PMID 28457750)
- SLC9A6: single-cell sequencing (PMID 28457750)
- ANKRD12: single-cell sequencing (PMID 28457750)
- TCTN1: single-cell sequencing (PMID 28457750)
- DGKE: single-cell sequencing (PMID 28457750)
- TEX101: single-cell sequencing (PMID 28457750)
- ZPBP2: single-cell sequencing (PMID 28457750)
- PTPN13: single-cell sequencing (PMID 28457750)
- S100PBP: single-cell sequencing (PMID 28457750)
- C11orf65: single-cell sequencing (PMID 28457750)
- DENND1B: single-cell sequencing (PMID 28457750)
- CCDC112: single-cell sequencing (PMID 28457750)
- RIBC2: single-cell sequencing (PMID 28457750)
- RB1: single-cell sequencing (PMID 28457750)
- FSIP2: single-cell sequencing (PMID 28457750)
- GLCCI1: single-cell sequencing (PMID 28457750)
- PIH1D2: single-cell sequencing (PMID 28457750)
- KLHL8: single-cell sequencing (PMID 28457750)
- SPCS1: single-cell sequencing (PMID 28457750)
- RTN4: single-cell sequencing (PMID 28457750)
- SPINT2: single-cell sequencing (PMID 28457750)
- WDR11: single-cell sequencing (PMID 28457750)
- TCEANC2: single-cell sequencing (PMID 28457750)
- NUP210: single-cell sequencing (PMID 28457750)
- WDFY3-AS2: single-cell sequencing (PMID 28457750)
- CPLANE1 (ciliogenesis and planar polarity effector complex subunit 1): reported as C5orf42; single-cell sequencing (PMID 28457750)
- RGS22 (regulator of G protein signaling 22): single-cell sequencing (PMID 28457750)
- PARP6: single-cell sequencing (PMID 28457750)
- ELOVL2-AS1: single-cell sequencing (PMID 28457750)
- SESN1: single-cell sequencing (PMID 28457750)
- STX16: single-cell sequencing (PMID 28457750)
- ASH1L: single-cell sequencing (PMID 28457750)
- TUBA3D: single-cell sequencing (PMID 28457750)
- CUTALP: reported as PSMD5-AS1; single-cell sequencing (PMID 28457750)
- SCAF4 (SR-related CTD associated factor 4): single-cell sequencing (PMID 28457750)
- USP40: single-cell sequencing (PMID 28457750)
- OTULINL: reported as FAM105A; single-cell sequencing (PMID 28457750)
- IQUB: single-cell sequencing (PMID 28457750)
- MSH4: single-cell sequencing (PMID 28457750)
- PRIM1: single-cell sequencing (PMID 28457750)
- ZNF473: single-cell sequencing (PMID 28457750)
- RNF138: single-cell sequencing (PMID 28457750)
- HOOK1: single-cell sequencing (PMID 28457750)
- NGLY1: single-cell sequencing (PMID 28457750)
- MEIOB: single-cell sequencing (PMID 28457750)
- ITCH: single-cell sequencing (PMID 28457750)
- ZNF681: single-cell sequencing (PMID 28457750)
- PGRMC1: single-cell sequencing (PMID 28457750)
- HOXD8: single-cell sequencing (PMID 28457750)
- ZNF563: single-cell sequencing (PMID 28457750)
- SMDT1: single-cell sequencing (PMID 28457750)
- PEX3: single-cell sequencing (PMID 28457750)
- TAF12: single-cell sequencing (PMID 28457750)
- SVIL-AS1: single-cell sequencing (PMID 28457750)
- MTRES1 (mitochondrial transcription rescue factor 1): reported as C6orf203; single-cell sequencing (PMID 28457750)
- TEX11: single-cell sequencing (PMID 28457750)
- MACROH2A1: reported as H2AFY; single-cell sequencing (PMID 28457750)
- ZMYM2: single-cell sequencing (PMID 28457750)
- FBXW7: single-cell sequencing (PMID 28457750)
- IRF4: reported as MUM1; single-cell sequencing (PMID 28457750)
- PAX6: single-cell sequencing (PMID 28457750)
- FBXL3: single-cell sequencing (PMID 28457750)
- TEX14: single-cell sequencing (PMID 28457750)
- TDRD9: single-cell sequencing (PMID 28457750)
- SLC25A31: single-cell sequencing (PMID 28457750)
- TDRD5: single-cell sequencing (PMID 28457750)
- ZNF595: single-cell sequencing (PMID 28457750)
- C9orf43: single-cell sequencing (PMID 28457750)
- ANKRD7: single-cell sequencing (PMID 28457750)
- FMR1: single-cell sequencing (PMID 28457750)
- ORC4: single-cell sequencing (PMID 28457750)
- POLN: single-cell sequencing (PMID 28457750)
- NUF2: single-cell sequencing (PMID 28457750)
- ZNF280C: single-cell sequencing (PMID 28457750)
- PDPK1: single-cell sequencing (PMID 28457750)
- WDR3: single-cell sequencing (PMID 28457750)
- NSD2: reported as WHSC1; single-cell sequencing (PMID 28457750)
- ABCA5: single-cell sequencing (PMID 28457750)
- CXorf58: single-cell sequencing (PMID 28457750)
- TIPARP: single-cell sequencing (PMID 28457750)
- ZNF620: single-cell sequencing (PMID 28457750)
- KDM5B: single-cell sequencing (PMID 28457750)
- AK1: single-cell sequencing (PMID 28457750)
- AK7: single-cell sequencing (PMID 28457750)
- PTPN4: single-cell sequencing (PMID 28457750)
- FLYWCH2: single-cell sequencing (PMID 28457750)
- AASS: single-cell sequencing (PMID 28457750)
- TMX4: single-cell sequencing (PMID 28457750)
- UFL1: single-cell sequencing (PMID 28457750)
- C16orf95: single-cell sequencing (PMID 28457750)
- NUP214: single-cell sequencing (PMID 28457750)
- DNALI1 (dynein axonemal light intermediate chain 1): single-cell sequencing (PMID 28457750)
- MED13: single-cell sequencing (PMID 28457750)
- ATL1: single-cell sequencing (PMID 28457750)
- MED7: single-cell sequencing (PMID 28457750)
- MBTPS2: single-cell sequencing (PMID 28457750)
- TM2D1: single-cell sequencing (PMID 28457750)
- RNF212B: single-cell sequencing (PMID 28457750)
- CKLF: single-cell sequencing (PMID 28457750)
- PRSS50: single-cell sequencing (PMID 28457750)
- METAP2: single-cell sequencing (PMID 28457750)
- CEP350: single-cell sequencing (PMID 28457750)
- BAZ1A: single-cell sequencing (PMID 28457750)
- METTL14: single-cell sequencing (PMID 28457750)
- IFT38: single-cell sequencing (PMID 28457750)
- CDIP1: single-cell sequencing (PMID 28457750)
- MOV10L1: single-cell sequencing (PMID 28457750)
- JOSD2: single-cell sequencing (PMID 28457750)
- DIP2A (DIP2 acetate--CoA ligase A): single-cell sequencing (PMID 28457750)
- PATE2: single-cell sequencing (PMID 28457750)
- TOPAZ1: single-cell sequencing (PMID 28457750)
- ADAD2: single-cell sequencing (PMID 28457750)
- FBXO38: single-cell sequencing (PMID 28457750)
- PON3: single-cell sequencing (PMID 28457750)
- TP53TG3D: single-cell sequencing (PMID 28457750)
- TRMT1L: single-cell sequencing (PMID 28457750)
- TMEM108: single-cell sequencing (PMID 28457750)
- GNAS: single-cell sequencing (PMID 28457750)
- ADGRL2: single-cell sequencing (PMID 28457750)
- HOXD1: single-cell sequencing (PMID 28457750)
- CCDC181 (coiled-coil domain containing 181): single-cell sequencing (PMID 28457750)
- SIMC1: single-cell sequencing (PMID 28457750)
- CFAP210 (cilia and flagella associated protein 210): reported as CCDC173; single-cell sequencing (PMID 28457750)
- DNAJB9: single-cell sequencing (PMID 28457750)
- PRKACB: single-cell sequencing (PMID 28457750)
- SCEL: single-cell sequencing (PMID 28457750)
- CCDC122: single-cell sequencing (PMID 28457750)
- C18orf61 (uncharacterized LOC497259): single-cell sequencing (PMID 28457750)
- RNF167: single-cell sequencing (PMID 28457750)
- BRWD1: single-cell sequencing (PMID 28457750)
- DMC1: single-cell sequencing (PMID 28457750)
- LYPD4: single-cell sequencing (PMID 28457750)
- TMEM17: single-cell sequencing (PMID 28457750)
- EID3: single-cell sequencing (PMID 28457750)
- MAPK10: single-cell sequencing (PMID 28457750)
- TIGD6: single-cell sequencing (PMID 28457750)
- CAND1: single-cell sequencing (PMID 28457750)
- GATM: single-cell sequencing (PMID 28457750)
- SRP9: single-cell sequencing (PMID 28457750)
- DNAJC27: single-cell sequencing (PMID 28457750)
- MLLT10: single-cell sequencing (PMID 28457750)
- HSF2BP: single-cell sequencing (PMID 28457750)
- ANKRD42: single-cell sequencing (PMID 28457750)
- ZMYM5: single-cell sequencing (PMID 28457750)
- IFT25: single-cell sequencing (PMID 28457750)
- PNRC1: single-cell sequencing (PMID 28457750)
- AGBL4: single-cell sequencing (PMID 28457750)
- FAM114A2: single-cell sequencing (PMID 28457750)
- CUL4B: single-cell sequencing (PMID 28457750)
- ARID4B: single-cell sequencing (PMID 28457750)
- STK17B: single-cell sequencing (PMID 28457750)
- PPP1R16A: single-cell sequencing (PMID 28457750)
- DDAH1: single-cell sequencing (PMID 28457750)
- HERC2: single-cell sequencing (PMID 28457750)
- MBOAT2 (membrane bound glycerophospholipid O-acyltransferase 2): single-cell sequencing (PMID 28457750)
- MED31: single-cell sequencing (PMID 28457750)
- RAB41: single-cell sequencing (PMID 28457750)
- CFAP70: single-cell sequencing (PMID 28457750)
- HSPA2: single-cell sequencing (PMID 28457750)
- BRD2: single-cell sequencing (PMID 28457750)
- RC3H1: single-cell sequencing (PMID 28457750)
- USP9X: single-cell sequencing (PMID 28457750)
- WDR31: single-cell sequencing (PMID 28457750)
- CPSF3: single-cell sequencing (PMID 28457750)
- TNKS2-DT: reported as TNKS2-AS1; single-cell sequencing (PMID 28457750)
- KLHDC1: single-cell sequencing (PMID 28457750)
- C5orf47: single-cell sequencing (PMID 28457750)
- CEP250: single-cell sequencing (PMID 28457750)
- PDE6D: single-cell sequencing (PMID 28457750)
- BTBD10: single-cell sequencing (PMID 28457750)
- SETD2 (SET domain containing 2, histone lysine methyltransferase): single-cell sequencing (PMID 28457750)
- TUBA3C: single-cell sequencing (PMID 28457750)
- PRPF40A (pre-mRNA processing factor 40A): single-cell sequencing (PMID 28457750)
- AURKC: single-cell sequencing (PMID 28457750)
- LRRC34: single-cell sequencing (PMID 28457750)
- UCHL5 (ubiquitin C-terminal hydrolase L5): single-cell sequencing (PMID 28457750)
- SLC9B1: single-cell sequencing (PMID 28457750)
- HINFP: single-cell sequencing (PMID 28457750)
- PRAME: single-cell sequencing (PMID 28457750)
- TRMU (tRNA mitochondrial 2-thiouridylase): single-cell sequencing (PMID 28457750)
- MACO1: reported as TMEM57; single-cell sequencing (PMID 28457750)
- CFAP36: single-cell sequencing (PMID 28457750)
- HOXB-AS3: single-cell sequencing (PMID 28457750)
- RAD17 (RAD17 checkpoint clamp loader component): single-cell sequencing (PMID 28457750)
- PNPLA4: single-cell sequencing (PMID 28457750)
- ZCCHC17: single-cell sequencing (PMID 28457750)
- PRPF39: single-cell sequencing (PMID 28457750)
- L3MBTL1: single-cell sequencing (PMID 28457750)
- C14orf39: single-cell sequencing (PMID 28457750)
- BMP2K: single-cell sequencing (PMID 28457750)
- AAGAB: single-cell sequencing (PMID 28457750)
- DMXL1: single-cell sequencing (PMID 28457750)
- CCNJ: single-cell sequencing (PMID 28457750)
- TANK (TRAF family member associated NFKB activator): single-cell sequencing (PMID 28457750)
- COXFA4L3: single-cell sequencing (PMID 28457750)
- IFT81: single-cell sequencing (PMID 28457750)
- ESCO2: single-cell sequencing (PMID 28457750)
- FAR1: single-cell sequencing (PMID 28457750)
- ITPRID2: reported as SSFA2; single-cell sequencing (PMID 28457750)
- DNAH7 (dynein axonemal heavy chain 7): single-cell sequencing (PMID 28457750)
- TRIP13: single-cell sequencing (PMID 28457750)
- SLC38A2: single-cell sequencing (PMID 28457750)
- NT5DC2 (5'-nucleotidase domain containing 2): single-cell sequencing (PMID 28457750)
- ATP6AP1-DT: single-cell sequencing (PMID 28457750)
- KIF5B: single-cell sequencing (PMID 28457750)
- PIGH: single-cell sequencing (PMID 28457750)
- USP42: single-cell sequencing (PMID 28457750)
- ZNF280B: single-cell sequencing (PMID 28457750)
- SYCP1 (synaptonemal complex protein 1): single-cell sequencing (PMID 28457750)
- MEX3C: single-cell sequencing (PMID 28457750)
- WNK1: single-cell sequencing (PMID 28457750)
- SPDL1: single-cell sequencing (PMID 28457750)
- TEX19: single-cell sequencing (PMID 28457750)
- MARK1: single-cell sequencing (PMID 28457750)
- CCDC7 (coiled-coil domain containing 7): single-cell sequencing (PMID 28457750)
- ARFGAP3: single-cell sequencing (PMID 28457750)
- H2BC1: reported as HIST1H2BA; single-cell sequencing (PMID 28457750)
- RBM4B: single-cell sequencing (PMID 28457750)
- GLIPR1L2: single-cell sequencing (PMID 28457750)
- GPHRB: single-cell sequencing (PMID 28457750)
- BTAF1: single-cell sequencing (PMID 28457750)
- ME2 (malic enzyme 2): single-cell sequencing (PMID 28457750)
- ARL6: single-cell sequencing (PMID 28457750)
- MYO3A: single-cell sequencing (PMID 28457750)
- PHLDB1: single-cell sequencing (PMID 28457750)
- PGR: single-cell sequencing (PMID 28457750)
- CCDC42: single-cell sequencing (PMID 28457750)
- MBD1: single-cell sequencing (PMID 28457750)
- HIRIP3: single-cell sequencing (PMID 28457750)
- ARMC8: single-cell sequencing (PMID 28457750)
- SETD9: single-cell sequencing (PMID 28457750)
- TRIM44: single-cell sequencing (PMID 28457750)
- PTBP2: single-cell sequencing (PMID 28457750)
- SEP7: single-cell sequencing (PMID 28457750)
- FRA10AC1: single-cell sequencing (PMID 28457750)
- ADGRG6: single-cell sequencing (PMID 28457750)
- GPRASP3 (G protein-coupled receptor associated sorting protein family member 3): single-cell sequencing (PMID 28457750)
- WDR47: single-cell sequencing (PMID 28457750)
- GINS2: single-cell sequencing (PMID 28457750)
- LRRC27: single-cell sequencing (PMID 28457750)
- YEATS4: single-cell sequencing (PMID 28457750)
- CSMD3: single-cell sequencing (PMID 28457750)
- SLF1: reported as ANKRD32; single-cell sequencing (PMID 28457750)
- PCID2: single-cell sequencing (PMID 28457750)
- PLS1: single-cell sequencing (PMID 28457750)
- KMT2E: single-cell sequencing (PMID 28457750)
- TUBA3E: single-cell sequencing (PMID 28457750)
- TCP11: single-cell sequencing (PMID 28457750)
- CT47B1: single-cell sequencing (PMID 28457750)
- TASOR2: reported as FAM208B; single-cell sequencing (PMID 28457750)
- LRSAM1: single-cell sequencing (PMID 28457750)
- PIGK: single-cell sequencing (PMID 28457750)
- FXR2: single-cell sequencing (PMID 28457750)
- RCN2: single-cell sequencing (PMID 28457750)
- SCML2: single-cell sequencing (PMID 28457750)
- PSMD10: single-cell sequencing (PMID 28457750)
- STAU1 (staufen double-stranded RNA binding protein 1): single-cell sequencing (PMID 28457750)
- FEZ1: single-cell sequencing (PMID 28457750)
- ZBTB35: single-cell sequencing (PMID 28457750)
- CLNS1A: single-cell sequencing (PMID 28457750)
- FAM204A: single-cell sequencing (PMID 28457750)
- ZWINT: single-cell sequencing (PMID 28457750)
- FOXK1 (forkhead box K1): single-cell sequencing (PMID 28457750)
- YJEFN3 (YjeF N-terminal domain containing 3): single-cell sequencing (PMID 28457750)
- SPAG5-AS1: single-cell sequencing (PMID 28457750)
- MCMDC2: single-cell sequencing (PMID 28457750)
- CDC45: single-cell sequencing (PMID 28457750)
- ZNF318: single-cell sequencing (PMID 28457750)
- RPS6KA6: single-cell sequencing (PMID 28457750)
- NSRP1: single-cell sequencing (PMID 28457750)
- MAJIN: reported as C11orf85; single-cell sequencing (PMID 28457750)
- STK31: single-cell sequencing (PMID 28457750)
- SCML1: single-cell sequencing (PMID 28457750)
- CUTC: single-cell sequencing (PMID 28457750)
- XKR9: single-cell sequencing (PMID 28457750)
- PHTF1: single-cell sequencing (PMID 28457750)
- CFAP276 (cilia and flagella associated protein 276): reported as C1orf194; single-cell sequencing (PMID 28457750)
- PPP4R3A: reported as SMEK1; single-cell sequencing (PMID 28457750)
- IFT122: single-cell sequencing (PMID 28457750)
- CRY1: single-cell sequencing (PMID 28457750)
- VCX (variable charge X-linked): single-cell sequencing (PMID 28457750)
- CNKSR2: single-cell sequencing (PMID 28457750)
- DRG2 (developmentally regulated GTP binding protein 2): single-cell sequencing (PMID 28457750)
- HORMAD2: single-cell sequencing (PMID 28457750)
- PLEKHF2: single-cell sequencing (PMID 28457750)
- ZCWPW2: single-cell sequencing (PMID 28457750)
- PAX9 (paired box 9): single-cell sequencing (PMID 28457750)
- DAZL: single-cell sequencing (PMID 28457750)
- SNTB2: single-cell sequencing (PMID 28457750)
- ATAD2B: single-cell sequencing (PMID 28457750)
- ERCC4: single-cell sequencing (PMID 28457750)
- EFCAB13: single-cell sequencing (PMID 28457750)
- ZIC4: single-cell sequencing (PMID 28457750)
- DNAJC1: single-cell sequencing (PMID 28457750)
- CTSF: single-cell sequencing (PMID 28457750)
- UNC119B: single-cell sequencing (PMID 28457750)
- TRIM54: single-cell sequencing (PMID 28457750)
- TMEM263: single-cell sequencing (PMID 28457750)
- MACF1: single-cell sequencing (PMID 28457750)
- SUGP2: single-cell sequencing (PMID 28457750)
- TBP: single-cell sequencing (PMID 28457750)
- GTF3C3 (general transcription factor IIIC subunit 3): single-cell sequencing (PMID 28457750)
- RAB5B: single-cell sequencing (PMID 28457750)
- RBBP8: single-cell sequencing (PMID 28457750)
- LINC02076: single-cell sequencing (PMID 28457750)
- KIAA0753: single-cell sequencing (PMID 28457750)
- HERC1: single-cell sequencing (PMID 28457750)
- PSMA8: single-cell sequencing (PMID 28457750)
- MORC2: single-cell sequencing (PMID 28457750)
- BBIP1: single-cell sequencing (PMID 28457750)
- CAMSAP1: single-cell sequencing (PMID 28457750)
- DEPDC1: single-cell sequencing (PMID 28457750)
- DNAH14 (dynein axonemal heavy chain 14): single-cell sequencing (PMID 28457750)
- DRC8: single-cell sequencing (PMID 28457750)
- KIFAP3 (kinesin associated protein 3): single-cell sequencing (PMID 28457750)

Cell type: Meiotic prophase fetal germ cell, Fetal gonad
Cell Ontology: CL:0000586
Papers: Single-Cell RNA-Seq Analysis Maps Development of Human Germline Cells and Gonadal Niche Interactions. Cell stem cell 2017 (PMID 28457750)
